Organism: Homo sapiens
Source: DGIdb

Targets (7):
- RET (ret proto-oncogene): inhibitor; GuideToPharmacology
- EPHA2 (EPH receptor A2): inhibitor; GuideToPharmacology
- TEK (TEK receptor tyrosine kinase): inhibitor; GuideToPharmacology
- PDGFRA (platelet derived growth factor receptor alpha): inhibitor; GuideToPharmacology
- EPHA3 (EPH receptor A3): inhibitor; GuideToPharmacology
- ABL1 (ABL proto-oncogene 1, non-receptor tyrosine kinase): inhibitor; GuideToPharmacology
- EPHA7 (EPH receptor A7): inhibitor; GuideToPharmacology

Compound: COMPOUND 8H [PMID: 21561767]
